Organism: Homo sapiens
Source: Enrichr library Rummagene signatures
Set type: gene sets mined from supplementary tables of open-access papers
Resource: https://rummagene.com/

Labelled up (1331):
A4GALT, ABCA1, ABCA12, ABCA5, ABCG1, ABI1, ABLIM3, ABTB3, ACP5, ACSS1, ACTN4, ADAM8, ADAM9, ADAP2, ADGRF1, ADGRF4, ADGRG1, ADGRG6, ADM, ADORA2B, ADRA1B, ADRB2, ADTRP, AGR2, AGTRAP,
AHNAK, AHR, AJUBA, AKIP1, AKR1C1, AKR1C2, AKR1C3, AKR1C4, ALDH1A3, ALDH1L2, ALS2CL, AMIGO2, AMMECR1, AMOTL1, AMPD3, ANAPC10, ANG, ANKRD22, ANKRD35, ANO1, ANO4, ANO9, ANXA1, ANXA2, ANXA2P2,
ANXA3, ANXA7, ANXA8, ANXA8L1, AP1M2, AP1S3, AP5S1, APOBEC3B, APOBEC3D, APOBEC3F, APOBEC3G, APOBEC3H, APOL6, AQP7, AQP7B, AQP7P3, ARAP2, AREG, ARFGAP3, ARFGEF2, ARFGEF3, ARFRP1, ARHGAP18, ARHGAP25, ARHGAP27,
ARHGAP29, ARHGAP32, ARHGAP8, ARHGEF15, ARHGEF16, ARHGEF18, ARHGEF4, ARHGEF5, ARL1, ARL14, ARL4C, ARL4D, ARL6IP5, ARL8B, ARRDC1, ARRDC4, ARSI, ARTN, ASAP2, ASB2, ASCC3, ASCL2, ASPH, ATF4, ATP10A,
ATP2B4, ATP8B1, ATP9A, AVPI1, AXL, B3GNT3, B3GNT8, B4GALT1, B9D1, BACE2, BAG3, BAIAP2L1, BARX2, BASP1, BATF2, BCAR3, BCL10, BCL11B, BCL2L1, BCL3, BCL6, BCL9L, BFSP1, BHLHE40, BHLHE41,
BICRA, BIK, BLCAP, BMAL2, BMI1, BNC1, BOK, BSPRY, BTBD7, BTG1, BUB1B-PAK6, C1RL, C3, C8orf44-SGK3, CA12, CA13, CA2, CAB39, CAB39L, CALCOCO2, CALML3, CAMK2N1, CAND1, CAPG, CAPN1,
CAPN12, CAPN3, CAPNS2, CARD10, CARD11, CARD6, CASP1, CASP4, CASP5, CAST, CATSPER2, CAV1, CAV2, CAV3, CAVIN1, CAVIN3, CBLC, CCDC186, CCDC50, CCDC6, CCDC88B, CCN2, CCND2, CD109, CD164,
CD2AP, CD40, CD44, CD46, CD55, CD59, CD68, CD82, CD9, CDA, CDC42EP1, CDC50B, CDCP1, CDH1, CDH13, CDH3, CDKN1A, CDKN2A, CDKN2B, CDS1, CEACAM1, CEACAM19, CEACAM5, CEACAM6, CEACAM7,
CEBPA, CEBPB, CEBPD, CEBPE, CELSR1, CEMIP, CEMIP2, CEP170B, CERS3, CFAP251, CFH, CFHR1, CFHR2, CFHR3, CFHR4, CFLAR, CHCHD7, CHMP2B, CHMP4C, CHST15, CHST2, CHST5, CHST6, CIART, CIB1,
CITED2, CITED4, CKMT1A, CKMT1B, CLCA2, CLCF1, CLDN1, CLDN4, CLDN7, CLK1, CLMN, CLTB, CNKSR1, CNN2, CNOT12, CNTN3, CNTNAP3, CNTNAP3B, CNTNAP3C, COL12A1, COL17A1, COL4A5, COL4A6, COL7A1, COMMD3-BMI1,
COMTD1, COP1, CORO2A, COTL1, CPA6, CPNE7, CPNE8, CPQ, CRB3, CRIM1, CRYBG2, CSGALNACT1, CSNK1A1, CST6, CSTA, CSTB, CTAGE1, CTAGE15, CTAGE4, CTAGE6, CTAGE8, CTAGE9, CTNND1, CTSD, CTSH,
CTSZ, CXCL1, CXCL16, CXCL2, CXCL3, CYB5R1, CYB5R2, CYLD, CYP1B1, CYP27B1, CYP2S1, CYP4F11, CYP4F12, CYP4F2, DAAM1, DAB2, DAPP1, DBNDD2, DCBLD1, DCBLD2, DDIT4, DDR1, DDX3Y, DDX43, DEF6,
DEFB1, DENND2C, DENND3, DEPP1, DGAT2, DGKA, DHRS1, DHRS3, DHX58, DIP2B, DIPK2A, DLG3, DLK2, DLL1, DMKN, DMRTA1, DNAH11, DNAI3, DNAJB9, DNAJC3, DNMBP, DOCK9, DQX1, DRC11, DSC2,
DSC3, DSCAM, DSG2, DSG3, DSP, DST, DTX3L, DUOX1, DUSP11, DUSP22, DUSP5, DUSP7, DYNLT3, EAF2, ECHDC2, ECM2, EDN1, EFCAB12, EFCAB14, EFEMP1, EFHD2, EFNB1, EGFR, EGR1, EHD2,
EHD4, EHF, EIF1AX, EIF1AY, EIF2S2, ELF1, ELF4, ELL2, ELMO3, ELOVL7, EML2, EMP1, EMP3, ENTPD3, EOGT, EPAS1, EPB41L2, EPB41L4B, EPB41L5, EPCAM, EPHA1, EPHA2, EPN3, EPPK1, EPS8L2,
EPSTI1, ERBB2, ERBB3, EREG, ERMP1, ERO1A, ERRFI1, ESPN, ESRP1, ETHE1, ETS1, ETS2, EVPL, EXPH5, EYA2, EZR, F11R, F2RL1, F3, FA2H, FAM111A, FAM199X, FAM209A, FAM209B, FAM3C,
FAR1, FAS, FAT2, FBN2, FBXO2, FBXO32, FBXO6, FCHO1, FEM1B, FERMT1, FEZ1, FGD6, FGF7, FGFBP1, FGFR2, FJX1, FLI1, FLII, FLNB, FLRT2, FLRT3, FNDC3B, FOS, FOSL1, FOSL2,
FOXA1, FOXL2, FOXQ1, FRK, FSIP1, FST, FTSJ1, FURIN, FUT1, FXYD3, FXYD5, FYB1, FYCO1, FZD10, FZD6, G0S2, GABARAPL1, GABARAPL3, GADD45A, GADD45B, GALNT3, GALNT5, GASK1B, GATA6, GBP1,
GBP2, GBP3, GCHFR, GCLM, GCNT1, GDF15, GFOD1, GFPT1, GIPC1, GJB2, GJB3, GJB4, GJB5, GJB6, GLI3, GLIPR1, GLS, GLTP, GM2A, GNA15, GNAL, GOLGA4, GOLT1A, GOPC, GORASP2,
GPC1, GPR39, GPR87, GPRC5A, GPX2, GPX3, GRAMD2B, GRB10, GRHL2, GSDMC, GSDMD, GSN, GSTO2, H2AC12, H2AC4, H2AC8, H2AJ, HACD4, HAS3, HBEGF, HCAR2, HCAR3, HEBP2, HERPUD1, HES1,
HES2, HFE, HLA-DOB, HM13, HMGA2, HOMER2, HOXA10, HOXA11, HOXA13, HOXA3, HOXA4, HOXA7, HOXA9, HOXB3, HOXB5, HOXB6, HOXB7, HPGD, HPSE, HRH1, HS3ST1, HSD17B1, HSD17B12, HSD17B2, HSPA5,
HTATIP2, HTR7, IER3, IFIH1, IFIT2, IFITM1, IFITM2, IFITM3, IGF2BP2, IGFBP7, IL15RA, IL17RA, IL18, IL18R1, IL1A, IL1B, IL1RAP, IL1RN, IL22RA1, IL4R, IL6R, IMPA2, INAVA, INKA1, INPP4B,
INPP5D, INSIG2, IRF1, IRF5, IRF6, IRF7, IRF9, IRS1, ISG15, ISG20, ITCH, ITGA2, ITGA3, ITGA6, ITGB4, ITGB6, ITGB7, ITGB8, ITPKC, ITPR3, ITPRID2, IVL, JAG1, JAG2, JMJD7-PLA2G4B,
JUNB, JUP, KANK1, KANK4, KCNG1, KCNJ15, KCNK6, KCNN4, KCNS3, KCTD11, KCTD14, KDELR3, KDF1, KIAA1217, KLC3, KLF10, KLF4, KLF5, KLF6, KLF7, KLF8, KLHL21, KLK1, KLK10, KLK11,
KLK5, KLK7, KLK8, KRT13, KRT14, KRT15, KRT16, KRT17, KRT18, KRT19, KRT23, KRT33A, KRT5, KRT6A, KRT6B, KRT6C, KRT7, KRT79, KRT8, KRT81, KRT83, KRT86, KRTCAP3, LACTB, LACTB2,
LAD1, LAMA3, LAMB3, LAMC2, LAMP2, LAMP3, LATS2, LCN2, LDAF1, LEPROT, LGALS3, LGALS7, LGALS7B, LGALS8, LHX6, LIF, LIG4, LIMA1, LIMK2, LIPG, LIPH, LITAF, LLGL2, LMO7, LOXL1,
LPAR5, LPAR6, LPP, LPXN, LRAT, LRATD1, LRATD2, LRIG3, LRP10, LRRC1, LRRC8A, LRRC8E, LRRFIP1, LRRFIP2, LSR, LTBR, LURAP1L, LXN, LY6K, LYPD3, MAF, MAFF, MAFK, MAL2, MALL,
MAN1A2, MANBA, MAOA, MAP3K7CL, MAP3K9, MAP7, MAPK13, MAPK14, MAPK6, MARVELD2, MARVELD3, MBOAT2, MBP, MCFD2, MCOLN3, MCTP2, MDFIC, MEAK7, MET, MGLL, MGST1, MIA, MIA2, MICA, MICAL2,
MICB, MICOS10-NBL1, MID2, MINK1, MIPOL1, MISP, MKNK2, MLKL, MLPH, MME, MMP1, MMP10, MMP14, MMP17, MMP28, MMRN2, MN1, MNDA, MNMIP1, MNX1, MOB1A, MOB3C, MORC4, MOSMO, MPZL2,
MR1, MROH6, MSMO1, MSN, MST1R, MT1X, MT2A, MTERF1, MTFR1, MTHFS, MTSS1, MUC20, MVP, MX1, MX2, MXD1, MYH9, MYL9, MYO10, MYO18A, MYO1B, MYO1D, MYO1E, MYO5A, MYO5B,
MYO5C, MYO6, MYOF, N4BP1, N4BP3, NABP1, NACC1, NAMPT, NAPRT, NBL1, NCEH1, NCF2, NCK1, NDEL1, NDFIP2, NDRG1, NECTIN1, NEDD4L, NET1, NETO1, NFKBIZ, NGEF, NHSL3, NIPAL3, NKAIN4,
NMI, NMNAT3, NMRK1, NNMT, NOTCH1, NOXA1, NOXO1, NPAS2, NPEPL1, NPM2, NPR3, NPTN, NR2F2, NR3C1, NRBF2, NRG1, NRIP1, NRP1, NRP2, NTF4, NTN4, NUAK1, NUDT14, NUDT18, NUPR1,
NXN, OAS3, OASL, OGT, OPLAH, OPTN, OR2A4, OR2A7, OR7E24, ORMDL2, OSBPL10, OSBPL2, OSMR, OSR2, OSTF1, OVOL2, P2RY2, P3H2, P4HA2, P4HTM, PAK6, PALM2AKAP2, PAPLN, PAQR5, PARP12,
PARP14, PARP9, PARVA, PAWR, PAX8, PAX9, PCDH1, PCDH7, PCED1B, PCSK5, PDCD5, PDE4DIP, PDGFA, PDGFB, PDGFC, PDLIM1, PDXK, PDZD2, PERP, PEX13, PHEX, PHF11, PHLDA1, PHLDA2, PHLDA3,
PHLDB2, PI4K2B, PIGZ, PIM1, PITX1, PKP1, PKP2, PKP3, PLA2G4A, PLA2G4B, PLA2G7, PLA2R1, PLAAT5, PLAC8, PLAG1, PLAU, PLCD3, PLCG2, PLCH2, PLD1, PLEC, PLEK2, PLEKHA1, PLEKHF1, PLEKHF2,
PLEKHG1, PLEKHG3, PLEKHG5, PLEKHM1, PLEKHN1, PLK3, PLOD2, PLP2, PLSCR1, PMAIP1, PMEPA1, PML, POF1B, POLD4, PORCN, PPARG, PPL, PPM1J, PPP1R13L, PPP4R4, PRDM1, PRICKLE2, PRICKLE3, PRKAG2, PRKCD,
PRNP, PROCR, PROM2, PROSER2, PRR13, PRR15L, PRRG1, PRRG2, PRRG4, PRSS16, PRSS22, PRSS23, PRSS8, PSCA, PSD4, PSG1, PSG3, PSG4, PSG6, PSG7, PSG8, PSG9, PSMB8, PSPH, PSTPIP2,
PTAFR, PTBP3, PTER, PTGER4, PTGR1, PTGS2, PTHLH, PTK2B, PTPN1, PTPN3, PTPN6, PTPRF, PTPRK, PTPRM, PTPRZ1, PTRH1, PXDC1, PXK, PXN, PYCARD, PYGB, PYGL, PYHIN1, QPCT, RAB11FIP1,
RAB11FIP5, RAB17, RAB18, RAB22A, RAB25, RAB34, RAB38, RAB3D, RAB43, RABGAP1L, RABGGTA, RAC2, RADX, RAI14, RAP2B, RAPGEF3, RASEF, RASSF6, RASSF7, RBM33, RCN1, REEP5, REPS2, RGP1, RGS20,
RHBDL2, RHO, RHOC, RHOD, RHOV, RILP, RIN1, RIN2, RIN3, RIOK3, RIPK3, RIPK4, RNASE4, RNF11, RNF125, RNF128, RNF135, RNF144B, RNF149, RNF19B, RNF217, RNF43, RNF6, RPS4X, RPS6KA1,
RPS6KA3, RPS6KA4, RRAS, RRAS2, RRBP1, RTKN, RTP4, RTTN, RUNX2, RXRA, S100A10, S100A11, S100A13, S100A14, S100A16, S100A2, S100A3, S100A8, S100A9, S1PR4, SAA1, SAA2, SACK1A, SACK1B, SACK1F,
SACK1H, SAMD4A, SARDH, SASH1, SATB2, SBDS, SC5D, SCEL, SCNN1A, SDC1, SDC4, SDCBP2, SDK2, SDS, SEC14L2, SEC23A, SECTM1, SEMA3F, SEMA4B, SERINC2, SERINC3, SERP1, SERPINA3, SERPINB1, SERPINB13,
SERPINB2, SERPINB3, SERPINB4, SERPINB5, SERPINB7, SERPINB8, SERPINB9, SERPINE1, SERPINE2, SERTAD1, SESN2, SFN, SGK3, SH2D2A, SH2D4A, SH2D5, SH3KBP1, SH3RF2, SH3TC1, SH3TC2, SH3YL1, SHISA5, SIL1, SLAMF7, SLC16A3,
SLC16A5, SLC18B1, SLC20A2, SLC22A15, SLC22A23, SLC22A5, SLC25A51, SLC25A52, SLC2A1, SLC2A14, SLC2A3, SLC2A9, SLC31A2, SLC33A1, SLC35A3, SLC35F5, SLC38A2, SLC3A2, SLC43A3, SLC49A4, SLC67A1, SLC6A19, SLC7A11, SLC7A5, SLC7A8,
SLC8B1, SLC9A1, SLC9A7, SLFN12, SLFN12L, SLFN5, SLK, SLMAP, SLPI, SMAD3, SMOC1, SMPDL3A, SMPDL3B, SNAI2, SNX33, SOX15, SOX7, SOX9, SP100, SP8, SPART, SPHK1, SPINT1, SPINT2, SPOCD1,
SPOCK1, SPRR1A, SPRR1B, SPRR2A, SPRR2B, SPRR2D, SPRR2E, SPRR2F, SPRR2G, SPRR3, SPRYD3, SPRYD7, SPSB1, SQOR, SREK1IP1, SRPX2, SSH3, SSR1, SSR3, ST14, ST3GAL1, ST6GALNAC1, ST6GALNAC2, STAM2, STAP2,
STARD10, STARD5, STAT4, STAT6, STC2, STEAP1, STEAP1B, STK10, STOM, STX16, STX7, STXBP2, STYK1, SULF2, SULT2B1, SUSD6, SYNE4, SYTL1, TAB3, TACC1, TACC2, TAF1D, TAP1, TAPBPL, TBC1D10A,
TBC1D2, TBC1D8B, TC2N, TCEA3, TCIRG1, TFAP2A, TFAP2C, TFCP2L1, TGFA, TGFBI, TGFBR2, TGOLN2, THBD, THBS1, THRB, THSD1, TICAM1, TICAM2, TIMP3, TIMP4, TINAGL1, TIPARP, TLR3, TM2D2, TM4SF1,
TM4SF19, TMBIM1, TMC4, TMC7, TMCC1, TMCC3, TMCO4, TMED5, TMED7, TMED7-TICAM2, TMEM125, TMEM139, TMEM140, TMEM154, TMEM156, TMEM158, TMEM184B, TMEM40, TMEM45B, TMEM54, TMEM61, TMEM79, TMEM92, TMEM9B, TMF1,
TMOD3, TNFAIP3, TNFAIP8, TNFRSF10A, TNFRSF10B, TNFRSF10C, TNFRSF10D, TNFRSF12A, TNFRSF14, TNFRSF1A, TNFRSF21, TNFSF10, TNFSF9, TNIP1, TNS4, TOB2, TOMM34, TP53RK, TP63, TPD52L1, TPD52L2, TPK1, TRAF3IP2, TRAF3IP3, TREM1,
TRIB1, TRIM29, TRIM34, TRIM38, TRIM47, TRIM56, TRIM6, TRIM7, TRIO, TRIP10, TRIP6, TRPM4, TRPV4, TSLIG3A, TSPAN1, TTC23, TTC39B, TTPAL, TUFT1, TWIST2, TXNIP, UCHL3, UFM1, UGCG, UGT1A6,
ULBP1, ULBP2, ULBP3, UPP1, USB1, USP15, USP31, USP43, UST, UTRN, VAMP8, VAPA, VASP, VDR, VEGFC, VGLL3, VILL, VLDLR, VMP1, VPS37B, VRK2, VSIR, WDFY2, WHAMM, WNT10A,
WNT5A, WNT5B, WNT7A, WNT7B, WWP1, WWTR1, XDH, XK, YAP1, YBX3, YIPF4, YWHAZ, ZBTB38, ZBTB4, ZBTB7A, ZC3H12A, ZFAND2A, ZFP36, ZFP36L1, ZFP64, ZMYND15, ZNF185, ZNF217, ZNF267, ZNF274,
ZNF365, ZNF655, ZNF750, ZNF836, ZNF841, ZNFX1

Set: PMC2650415-pone.0004687.s011.xls-Up In EP156T-Gene Symbol
Study: PMC2650415
